Organism: Homo sapiens
Source: miEAA, NPInter mature

microRNAs (8):
hsa-miR-20b-3p, hsa-miR-670-5p, hsa-miR-106a-3p, hsa-miR-93-3p, hsa-miR-519d-3p, hsa-miR-526b-3p, hsa-miR-106b-3p, hsa-miR-382-5p

microRNA set: LINC00984
